Organism: Homo sapiens
Source: Enrichr library DisGeNET
Set type: genes associated with a disease
Resource: https://www.disgenet.org

Genes (147):
ABHD12B ACACA ACE ACKR1 ADGRE1 AGER AGT AGTR1 AP3B2 AQP3 ARHGEF28 BDNF BMS1 BTF3P11 C20orf181 C4A C4B CAMP CAT CD14 CD4 CD59 CDKN2A CDKN2B CDKN2B-AS1
CDSN CLU CSF1 CSF2 CXCL12 CXCL8 DAB2IP DECR1 DEFB1 DEFB104A DEFB104B DEFB4A DEFB4B EDN1 ELANE ERCC2 ERGIC2 F2RL1 FBXO38 FCGR2A FCGR3A FN1 FOXP3 GNE GTF2H5
HGD HLA-A HLA-B HLA-DRB1 HLA-DRB3 ICAM1 IFNA1 IFNA13 IFNG IGHA1 IGHG3 IL10 IL12RB2 IL16 IL17A IL17F IL18 IL1A IL1B IL1R2 IL2 IL2RA IL33 IL4 IL4R
IL5 IL6 IL6ST INPP5D ITGA11 ITGAL ITGAM ITGB2 KCNK1 LOC107984148 LRPPRC LTA LTBR LTF LXN MIR125A MIR146A MIR499A MIR499B MMP1 MMP13 MMP2 MMP3 MMP8 MMP9
MT-CO2 NAT2 NCR2 NIN NLRC5 NLRP3 NOD2 NOS3 NPY NR1I2 OSM PCYT1A PPARG PTGS2 PYCARD RBM45 REN RIPK2 SERPINE1 SLAMF7 SLC23A1 SLC23A2 SLC52A1 SMC3 STS
TAT TBX21 TCN1 TGFB1 THOP1 TIMP1 TIMP2 TIMP3 TLR2 TLR4 TLR9 TNF TNFRSF10C TNFRSF11B TNFRSF1B TNFSF11 UCN2 VDR VTN WHAMM WNT5A ZNF675

Gene list: Chronic Periodontitis
